# Olmesartan

Organism: Homo sapiens
Source: DSigDB
Evidence: text mining of abstracts

Genes named with it (25):
- SERPINB2 (serpin family B member 2): PMID 24818626, 24818626, 20975532, 20975532, 20379053, 23835112
- AGT (angiotensinogen): PMID 21164491, 21767225, 22087022, 23971690, 23177972, 23781300
- ABCA1 (ATP binding cassette subfamily A member 1): PMID 22720058, 22200414, 24342995, 21383952, 21474824
- ACE (angiotensin I converting enzyme): PMID 24375940, 20819287, 23355629, 24285502, 21993710, 21830845
- DECR1 (2,4-dienoyl-CoA reductase 1): PMID 22033153, 22200414, 19812233, 20379053, 21383952, 23800993
- ACE2 (angiotensin converting enzyme 2): PMID 22665126, 21946695, 19927151, 21536991, 22200414, 24297485
- ALB (albumin): PMID 23154587, 20828223, 20144066, 24600204, 21709422, 21164498
- AGTR1 (angiotensin II receptor type 1): PMID 23781300, 24603167, 24946142, 24991574, 20739392, 20798130
- SLC7A1 (solute carrier family 7 member 1): PMID 24987695, 20965209, 20670619, 23629672, 23771688
- HSD17B4 (hydroxysteroid 17-beta dehydrogenase 4): PMID 22774407, 20707758, 22418908, 20174905, 23815562, 23216584
- INS (insulin): PMID 22399858, 23321403, 23329824, 21150933, 23113965, 22954201
- SHBG (sex hormone binding globulin): PMID 21386706, 23639513, 22774407, 21124326, 20707758, 21164498
- NFKBIL1 (NFKB inhibitor like 1): PMID 21456052, 22695893, 22695893, 22695893, 22494992, 23461378
- MAPK3 (mitogen-activated protein kinase 3): PMID 21504378, 21602711, 23188126, 20508392, 21827824
- BEST1 (bestrophin 1): PMID 24973841, 24285502, 23389452, 20370377, 21707445, 21830845
- IL6 (interleukin 6): PMID 24991574, 19801149, 23321403, 20071465, 21893558
- PNPLA3 (patatin like domain 3, 1-acylglycerol-3-phosphate O-acyltransferase): PMID 22568596, 23563752, 24474950, 22349361, 21107432, 20505674
- CYBB (cytochrome b-245 beta chain): PMID 21273789, 23329824, 24342995, 21827824, 23771688
- MMP2 (matrix metallopeptidase 2): PMID 20815778, 21727760, 23775504, 21464389, 24288395, 24288395
- ANG (angiogenin): PMID 20739392, 22496409, 24610920, 23329824, 20660018, 20071465
- ACKR5 (atypical chemokine receptor 5): PMID 23683100, 24144775, 21844822, 20379053, 21383952, 24018781
- HEBP1 (heme binding protein 1): PMID 24766515, 23775684, 23775684, 24291173, 23771688
- GJA1 (gap junction protein alpha 1): PMID 24610920, 21693625, 21193236, 21193236, 20487124, 20487124
- DIANPH: PMID 21388309, 22333486, 21633521, 24026038, 24910532, 23807859
- PPARG (peroxisome proliferator activated receptor gamma): PMID 24886542, 24480732, 22349361, 20399986, 20399986
